Organism: Homo sapiens
Source: DisGeNET, all sources
Class: Sign or Symptom

Score below 0.1, mostly text-mined (7):
FDPS, FES, GAD1, IL1B, NARS1, PENK, SPNS1

Disease: Facial Pain
UMLS: C0015468
